# ZNF32 (zinc finger protein 32)

Organism: Homo sapiens
Source: DoRothEA, low-confidence levels D and E
Confidence scale: A (highest, curated) to E (lowest, predicted from motifs or co-expression)

Confidence E, positive mode of regulation (822):
MRPL22 RPS27A RPL22 TMEM242 TTC1 MTERF3 EIF3M PCID2 RPS7 SNRNP25 RPS11 GABARAP MRPL52 PSME1 NUDC HDAC3 WASHC3 FDX2 HDDC2 LSM3 RMND5B COMMD6 SMIM20 PFDN1 NTPCR
ZDHHC16 DPY30 GTF3C6 DUSP12 ACBD6 GNPAT C19orf12 IFT25 CDIPT CA11 ING4 UBE2F RPS25 ZFP90 TIMMDC1 MTRES1 RAB28 CRTAP COX14 GGPS1 NDUFB5 DYRK4 UBAC1 HDHD3 ZNF652
ST3GAL3 CHCHD4 RPL27A PAIP1 NPIPA3 SVBP SWI5 SSU72 AMZ2 NEK9 APBB1 ANAPC11 SEPHS1 RTRAF TARS3 CTSF UQCC2 IFT22 OCEL1 ZNF835 COA8 PIGC CUTA C1D KLHDC3
GET1 HIKESHI PIGBOS1 PCNP SETMAR MIEN1 GTF2F2 NDUFB2 NDUFAF6 RPP38 RPL24 ATP23 EBAG9 AVEN IFT46 THAP3 PACS2 PSMD4 COA3 DYNLT2B PARD6A ZCWPW1 ACYP1 ZNF354A TRAPPC2L
BCL7B EIF3F ZFP82 HPF1 RPL9 MOCS2 RPS3 ATP5PO CDPF1 DRAM2 TMEM256 TIGD7 RPS19BP1 R3HCC1 SNHG32 PARK7 BAD COX7C CCDC149 DNAL4 CYB5R1 GABARAPL2 THAP7 POMGNT2 SIX5
SMIM30 DAP3 ATP5MC2 TMEM14C MYG1 DCTN3 NUDCD2 TTC7B TNFSF12 GMPR2 ZFP2 EBPL RPS27L PCGF1 PDCD7 UROS THOC5 BCL7C PCSK7 C3orf18 RBMX2 DYNLRB1 RPS3A RBIS SNAPC5
MGST2 STUB1 ZFYVE19 COQ5 HSBP1 MRPL48 IMMP2L TRMT112 PPM1M MAF1 RPA2 EIF3E SNAPIN KLHL22 COMMD7 VEGFB NT5C3B DYM CISD3 MTIF3 C22orf39 TBCA GNG11 PTPMT1 SF3B6
ATPSCKMT C9orf78 UQCC3 KAT14 EIF3L CDC26 DGCR6L C1orf50 TDRD3 RFXANK XTBD1 HDAC8 B4GALT1 TSPAN31 SYNGR1 ABHD8 SERGEF NDUFC2 PIGP RDH14 MRPL16 ZNF34 NFU1 POLR3GL PLD6
B9D2 NENF TRIAP1 SMDT1 GKAP1 PARP6 SNU13 SDF2 C11orf68 EEF1AKMT1 FUNDC1 SURF1 LIPT1 FAM220A ZNF691 RWDD1 COX6C ARHGEF33 RANGRF TMEM126A TIMM9 METRN RNASEH2C LSM5 RRP8
PIN1 SEC11A CIBAR1 ARL3 LSM2 CYP2U1 SNRPD3 NOSIP TCEAL1 ZNF174 RUFY1 TMEM25 SAT2 AIP FMC1 PSMA2 DBI BIVM FAM120AOS TMX2 GEMIN7 TMEM205 AKIP1 RPL6 UCK1
BUD31 PLEKHB1 LSM1 UQCRB THAP1 PDCL3 MISO1 MRPL51 TXN2 TCEAL8 MORN4 NDUFA1 TCTA PKIG HMGN3 UBE2Q1 CLNS1A EID1 TMEM240 MTNAP1 ZNF438 SCCPDH JTB RPS8 EIF3G
WDR83OS RPL31 STARD3NL CIAO2A ATPAF1 SYS1 MRPL45 MRPL43 COMMD1 EFEMP2 BRD3OS ZC3H10 CCNB1IP1 FAM89B STMP1 UBE2L3 SELENOI CCDC106 ZNF559 ZNF22 MPLKIP CUEDC2 CFAP20 COX16 RIDA
FUZ ARMCX2 RPL5 EXOSC1 DUT PDCD2 RPP30 ZNF879 CTBP1 USE1 HTRA2 MAGEH1 IGBP1 RPL27 SAP30L SLC25A26 HIBADH NME3 SAP18 PQBP1 ZBTB4 CAMLG PIH1D1 VCF2 ERI3
UBE2Q2 MYL6B NSL1 TSR3 MCUR1 ZC3HC1 RPL26 PRPSAP2 CEBPZOS MAB21L3 UBL7 RPS20 EIF2D EBF4 ARL14EP CBX7 PSMC5 ATF4 ZNF853 CHCHD1 DPH5 LRP3 HS1BP3 REXO4 RPS15
TMEM216 IAH1 RPL21 UXT GLRX2 MRPL57 ZNF771 CETN2 POLR2C RPL11 IMMP1L AGPAT1 PTDSS2 PIGX C2orf81 EMC4 NSA2 TPT1 SMIM19 RPL39L ALKBH5 ACOT13 MRPS18C MSRB2 NKAP
CD320 ZNHIT3 RNF130 MRFAP1L1 NDUFAB1 MRPL13 ZC4H2 BABAM1 TFPT PHF2 MICOS10 CHMP7 HINT1 SNAP47 TADA3 RPL35A PEX2 KRT10-AS1 CRADD COPRS TMEM230 SMIM10L1 UFC1 LMTK2 TXNDC15
BRK1 PRKRA RPL23 C15orf61 SELENOW RPS27 METTL9 ATP5F1E BCS1L TOMM7 ZDHHC4 ADI1 KIAA2013 SNRPC TMEM183A VTI1B FKBP3 ZNF512 SMIM26 RMND1 TMED1 POLR2A MRPL54 TMEM50B PIP4K2B
SCNM1 NDUFC1 ELP6 RPS4X SIRT4 CAMTA1 RPF1 C12orf57 BPGM RANBP3 COMMD8 COX4I1 RNF7 EIF3K ARPC1A TMA7 C14orf93 DSTN SHLD1 STK32C POLR2H TBKBP1 ZNF329 RPL32 S100A13
MRPL11 CHST10 MTRFR ZNF747 C19orf25 SKA2 NUDT9 RPL14 PSPH CWC15 NAP1L1 IFTAP SNRPN TAF12 SUGT1 LMAN2L ENKD1 LRRC23 THAP11 ZNF768 ULK2 UQCC4 DEMA1 RPS15A NDUFB4
ARV1 ATRAID FUNDC2 CMC1 PPP3CB PMVK BRD7 COA6 NUDCD3 MFF PHB2 TMEM106C B4GAT1 DNAJC8 TCEA2 MRPL34 CCDC90B ATP6V1E2 TMEM219 NABP2 DTWD1 SMIM7 H2AC6 NDUFA8 FKBP8
SNUPN C19orf44 ZCRB1 ENTREP3 METTL26 FAM229B TMEM60 RPA3 ZNF582 LAMTOR5 TMEM42 GLRB MED7 HSCB DENND10 ACYP2 POLR2J AK1 THOC7 MORN2 H3-3A RXYLT1 BNIP1 SNRPD2 UBE2D4
HVCN1 COPS6 MAP2K5 LAMTOR4 ELP5 TMEM14B PPP2R3C ERAL1 TUBD1 MKKS SPAG7 BMI1 COQ9 RPL39 ZNF71 VPS72 ACVR1B NT5M ELOF1 HIGD2A SPR MRPS33 RNASEH2B NELFE CBY1
RPS21 RPL29 RPS17 HDAC11 PINLYP PDZD11 SEC16A ZNF524 CISD2 MRPS15 ISCA2 TBPL1 PET100 ISCA1 OCIAD1 BTF3 MTFR1L CREBL2 RNF167 GTF2A2 PIN4 SMUG1 TBC1D17 HSD11B1L RPS24
HAX1 ZNF358 STARD10 MRPS18B POLE4 ISCU SUMO2 PPP2R5B RPL13A LTAP1 DCP1B ZNF362 PELI3 INTS15 PRDM8 LCMT1 ZFP1 GON7 RAB4A PTRHD1 PSMA1 RPS13 ESD ZFTA LRRC28
KMT2D LYRM4 PPP1R3F POLR2I PFDN5 ANAPC16 SKP1 SLC41A3 HSPB2 FBXW4 ZNF775 LYSMD2 ADISSP FAHD1 ST3GAL2 RPL34 EEF1A1 YAE1 ZNF511 PIERCE2 MRPL9 BOLA1 RNF14 RPS18 ZBED11
TSLIG1 HEBP2 UBE2D2 DNAJC4 RPS6 RPL36AL SERP2 MAP6 SNRPB2 RPL7 SS18L2 RTF2 RAD51C NPR2 SNF8 RBX1 ANAPC13 ADPRM SPIN2B DTX3 CHCHD5 CCNQ ETFRF1 RPL4 MRPL20
METTL5 TMEM203 ZNF688 IFT38 DNAJC19 CREB3 HEBP1 CCDC102A DMAC1 NTAN1 SPINDOC COPS5 SUCLG1 ZNF428 SUPT4H1 ERGIC3 MRPS21 EIF3H RPL15 SDHAF3 IDH3B NUBP2 SLC25A38 PSME3IP1 RSAD1
SELENOH DHRSX ATXN10 TRAPPC3 UBL5 KRABD4 TSPOAP1 CRIPT SUMO1 GTF2H5 RPL13 CGRRF1 TMEM18 TPRKB ST7 ZSCAN26 COX7A2L ZNF576 SIRT2 B3GNT5 LYRM1 SAYSD1 CMC2 METTL23 ECSIT
SHARPIN NUDT2 C2orf42 RPL19 RFNG NDUFA6 MRPL27 MRPS14 CDADC1 TMEM221 CZIB TBC1D13 PFDN4 DEXI ZNF285 TSG101 ITGB1BP1 DNAJC15 ZNF415 MIMS2 NDUFB10 PSMB6 NACA MRPL24 RPL35
RAD1 MRPL33 TYW3 ARL16 MED11 DMAC2 LYSET NDUFA2 RPL10A SGF29 SNAPC2 XPA ATP5PD GEMIN6 MCRIP1 RNF10 ZNF181 TM2D3 PCBD1 PYM1 NOP53 SLC48A1 TUSC2 GYPC AMIGO1
APIP THYN1 ITGAE RPSA UQCR11 FIZ1 USF2 C1orf216 CRELD1 DHRS4L2 CENPS RCC1L MEA1 LSM10 ZNF48 CIZ1 COX17 NGDN AGBL5 URI1 COX11 MRPL46 SDHAF2 CLTA ZFP62
SIRAL1 COPS9 RANBP1 POP4 EID2B NDUFB1 COA5 NPHP1 STX8 AIDA SOD1 TOMM22 GTF3A NBDY ATP5MG JAGN1 TMEM126B ARL2 C2orf76 POP5 MRPS7 ATG5 TSNAXIP1 BOD1 FEZ1
PARP16 RPS10 SERPINB6 RPL7A MRPL36 MAPKAP1 ZSWIM7 CDK4 RAB11FIP1 RIC8B EEF1D COMMD3 BET1 SRP14 PPP1R11 CEP20 BANF1 GOLGA2 MRPL1 PKN1 UROD PLPP7
